Organism: Mus musculus
Source: miEAA, NPInter mature

microRNAs (3):
mmu-miR-124-3p, mmu-miR-761, mmu-miR-214-3p

microRNA set: Efhd1
